STT3B-CDG
Homo sapiens, Orphanet rare diseases and associated genes

STT3B-CDG is a form of congenital disorders of N-linked glycosylation characterized by intrauterine growth retardation, microcephaly, failure to thrive, developmental delay, intellectual disability, hypotonia, seizures, optic nerve atrophy and respiratory difficulties. Genital abnormalities (micropenis, hypoplastic scrotum, undescended testes) have also been reported. STT3B-CDG is caused by mutations in the gene STT3B (3p24.1).

Identifier: ORPHA:370924
Parent terms: is a Disorder of protein N-glycosylation; is a Congenital disorder of glycosylation with epilepsy as a major feature; is a Rare syndromic intellectual disability without multiple congenital anomalies/dysmorphic syndrome

Associated genes (1):
- STT3B (STT3 oligosaccharyltransferase complex catalytic subunit B): disease-causing germline mutation(s), PMID:23842455
